Tricho-Dento-Osseous Syndrome (Disorder)
Homo sapiens, Harmonizome dataset DisGeNET Gene-Disease Associations

Link: https://www.disgenet.org/browser/0/1/0/C0265333
Set type: disease
Association: gene-disease associations curated from genetic association studies
Measurement: genetic association by data aggregation from genome-wide association and other genetic association studies

Genes (7):
ABO, ACVRL1, COL1A1, DLX3, DLX4, NOMO1, ODAM
